Adenomatoid Tumor
Homo sapiens, Harmonizome dataset DisGeNET Gene-Disease Associations

Link: https://www.disgenet.org/browser/0/1/0/C0206675
Set type: disease
Association: gene-disease associations curated from genetic association studies
Measurement: genetic association by data aggregation from genome-wide association and other genetic association studies

Genes (13):
ANXA4, BAP1, CALB2, CDKN2A, DPP4, GATA3, L1CAM, MIB1, MKI67, NFKB1, PAX8, PDPN, TRAF7
